Gene class: Brain expression cluster 50: Non-specific - Nucleic acid binding
Species: Homo sapiens
Database: Human Protein Atlas

Genes (273):
ABCB7, ACAD10, ADAM9, AGA, AK9, ALG13, ALG2, ALG8, ANKAR, ANKHD1, AP4E1, AP5M1, ARCN1, ARFGEF1, ARHGAP15, ASB14, ATM, ATOSA, ATP11B, AUH, B3GALT9, BLMH, BORA, BTN2A2, C10orf62,
C12orf60, C5orf15, C8orf88, CA14, CAT, CCDC125, CCDC47, CCDC66, CCDC88B, CCDC89, CCNA2, CCNG1, CCNL2, CCZ1B, CD2AP, CDCA7L, CEP135, CHCHD1, CHMP5, CIAO2A, CISD2, CLP1, CNBD2, CNN2, CNOT1,
CNOT10, CNOT11, COL10A1, COL6A1, COPB1, COQ8A, CPSF2, CREG1, CTBS, CYP39A1, DDX17, DERL1, DHX15, DNAJB6, DRAM2, DYRK4, DZIP1L, ECHDC1, EIF2S3, EIF3D, ENPP2, ENSG00000173867, EPPK1, ERO1B, ETAA1,
EYA3, FAM9B, FCHO2, FDXR, FUCA2, GALK2, GALNT12, GAPVD1, GAS1, GGCX, GINM1, GK5, GNAI3, GNL2, GOLGA4, GSTCD, GTF2B, GTF2I, GTF3C3, H3C6, HELQ, HERPUD1, HEXIM2, HLCS, HMGN3,
HNRNPA2B1, HSD17B11, ICE2, IER3IP1, IFIT5, IGSF6, INTS14, ITFG2, JKAMP, KATNA1, KDM5D, KIF2C, KTN1, L3HYPDH, LARP4, LOC122539214, LOC128092252, LRBA, LRRC19, LTA4H, LYSMD3, MBTPS2, MCEE, MDM2, MDM4,
MED20, MED7, METTL17, METTL21A, METTL27, MIX23, MMUT, MNS1, MRPL33, MTCP1, MTRF1L, MYO5C, MZF1, NCK1, NHLRC3, NRN1L, NSUN2, NUDT5, NUP54, ORMDL1, OSBPL9, OXSR1, PARD6B, PBRM1, PDE6G,
PECR, PGM3, PHF5A, PHF8, PI4K2B, PNRC2, POLG2, POT1, PRMT7, PRORP, PRRC1, PTCD3, RAB3IP, RBBP9, RBM41, RER1, RFESD, RFWD3, RIC1, RIMBP3B, RNF152, RNLS, RORC, RPS6KB2, RSPRY1,
SCYL3, SEC23IP, SEC63, SECISBP2, SF3A3, SF3B1, SGMS2, SLC16A4, SLC30A5, SLC30A7, SLC33A1, SLC35A3, SLC35F5, SLC36A4, SLC39A6, SMARCE1, SMIM11, SMIM26, SMPDL3A, SNRNP200, SNW1, SNX25, SON, SPINT1, SRP72,
SRSF6, SSR1, SYNE4, TAF12, TANGO6, TAS2R43, TBC1D8, TBCCD1, TCEAL9, TENT2, TGDS, THOC2, THRAP3, THUMPD3, TIA1, TIFA, TIGD7, TM6SF1, TMEM209, TMEM238, TMEM260, TMEM39A, TMEM59, TMEM69, TMF1,
TP73, TPP2, TRAPPC8, TRIAP1, TRIP11, TRIP4, TSPAN1, TTI2, TUT7, TVP23C, TVP23C-CDRT4, TYW1, UBE3C, UFSP2, UGDH, UNC50, USO1, USP36, USP6, UTP3, UVRAG, VPS8, VSIG8, VWA8, WDR74,
WDSUB1, WWP1, YEATS4, ZBED5, ZBTB40, ZC3H7A, ZDHHC6, ZFP14, ZKSCAN8, ZMYM1, ZNF121, ZNF20, ZNF207, ZNF224, ZNF232, ZNF234, ZNF266, ZNF33A, ZNF407, ZNF468, ZNF528, ZNF83, ZSCAN9
